Organism: Mus musculus
Source: CellMarker 2.0
Tissue: Cortex
Condition: normal

Marker genes (1):
- Hes5 (hes family bHLH transcription factor 5): experiment (PMID 31611697)

Cell type: Radial glial cell, Cortex
Cell Ontology: CL:0000681
Papers: High-throughput sequencing of the transcriptome and chromatin accessibility in the same cell. Nature biotechnology 2019 (PMID 31611697)
